Gene set: transcription factor activity, RNA polymerase II core promoter proximal region sequence-specific binding (GO:0000982)
Species: Saccharomyces cerevisiae
Database: YeastEnrichr library GO Molecular Function 2018
Set type: genes annotated to a Gene Ontology molecular function

Genes (92):
INO2, CST6, PDR1, HOT1, RSC3, FKH2, UME6, SKO1, HAP1, NRG1, GLN3, PHO2, MSN2, HAP3, ADR1, GIS1, AFT1, ASP3-2, UGA3, XBP1, SUM1, MSS11, ARG80, NRG2, AZF1,
RIM101, ASP3-4, STP1, GSM1, RDS2, PHO4, PDR3, ACE2, SWI4, HAP4, GCR1, LEU3, RPH1, MIG3, EUC1, MAC1, ERT1, MSN4, GAT1, CRZ1, AFT2, INO4, ACA1, HAP2, ASP3-3,
RAP1, ECM22, CAD1, ASP3-1, THI2, SWI6, FAP1, RPN4, PIP2, TBF1, CAT8, ABF1, MBP1, ROX1, OAF3, MIG2, GZF3, ARG81, RGT1, TEC1, MCM1, ASH1, RLM1, STP2, LYS14,
OAF1, UPC2, YLL054C, SEF1, HAP5, FZF1, DAL80, MIG1, PUT3, MSN1, GAL4, CBF1, ASP1, SIP4, RDS1, FKH1, ARR1
